cellulose metabolic process
Arabidopsis thaliana, Gene Ontology annotations

The chemical reactions and pathways involving cellulose, a linear beta1-4 glucan of molecular mass 50-400 kDa with the pyranose units in the -4C1 conformation.

Identifier: GO:0030243
Synonyms: cellulose metabolism
Parent terms: is a beta-glucan metabolic process
Child terms with annotated genes: cellulose biosynthetic process (60); cellulose catabolic process (1); plant-type cell wall cellulose metabolic process (20)
Aspect: biological process
Evidence codes: IDA direct assay

Genes annotated directly (1):
- XTH3 (xyloglucan endotransglucosylase/hydrolase 3): acts upstream of or within, IDA PMID:28443615

Further genes annotated to more specific terms (63):
COB COBL2 IRX3 CSLB04 AT2G32430 CSLG2 CSLD2 TBL1 IRX6 AT1G44120 AT2G18840 PNT1 AT2G41451 CSLD4 CESA10 CSI1 CSLE1 CYT1 AT4G30260 SHV2 CSLD6 COBL8 RSW3 CSLD1 CSLB03
GH9A1 BGLU42 TBL3 CSLB02 HDG2 CSLG3 AT4G26940 AT1G05170 CSLD5 EPC1 AT3G15480 CESA5 AT2G41770 POM1 AT3G57200 AT5G06700 CEV1 CSLB06 COBL6 CESA1 CSLD3 KOB1 RSW10 CESA4 CSLB01
CESA2 COBL7 SYP61 AT1G77460 COBL1 COBL5 IRX1 CSLG1 AT3G57420 CESA9 RAB6A ATCSLB05 CESA6
